# cellular response to estrogen stimulus

Organism: Homo sapiens
Source: miEAA, miRPathDB GO Biological process mature

microRNAs (6):
- hsa-miR-127-3p
- hsa-miR-145-5p
- hsa-miR-206
- hsa-miR-29b-3p
- hsa-miR-744-5p
- hsa-miR-9-5p
